glutamate synthase activity
Aspergillus nidulans FGSC A4, Gene Ontology annotations

Catalysis of the formation of L-glutamine and 2-oxoglutarate from L-glutamate, using NADH, NADPH or ferredoxin as hydrogen acceptors.

Identifier: GO:0015930
Parent terms: is a oxidoreductase activity, acting on the CH-NH2 group of donors
Child terms with annotated genes: glutamate synthase (NADH) activity (1)
Aspect: molecular function
Evidence codes: IEA electronic annotation

Genes annotated directly (1):
- ANIA_05134 (glutamate synthase (NADH)): enables, IEA
